Compound: pemetrexed
Species: Homo sapiens
Database: DrugCentral

Targets (9):
- SLC46A1 (solute carrier family 46 member 1): pKi 7.03; transporter
- TYMS (thymidylate synthetase): inhibitor; mechanism of action; pIC50 6.468; enzyme
- SLC19A1 (solute carrier family 19 member 1): pIC50 6.86; transporter
- FPGS (folylpolyglutamate synthase): enzyme
- SHMT1 (serine hydroxymethyltransferase 1): pKd 4.77; enzyme
- FOLR2 (folate receptor beta): pIC50 7.22; membrane receptor
- GART (phosphoribosylglycinamide formyltransferase, phosphoribosylglycinamide synthetase, phosphoribosylaminoimidazole synthetase): inhibitor; mechanism of action; pKi 6.42; enzyme
- FOLR1 (folate receptor alpha): pIC50 7.38; membrane receptor
- DHFR (dihydrofolate reductase): inhibitor; mechanism of action; pIC50 5.181; enzyme
